CCL1
Homo sapiens, Harmonizome dataset DGIdb Drug Targets 2026

chemokine (C-C motif) ligand 1. This antimicrobial gene is one of several chemokine genes clustered on the q-arm of chromosome 17. Chemokines form a superfamily of secreted proteins involved in immunoregulatory and inflammatory processes. The superfamily is divided into four subfamilies based on the arrangement of the N-terminal cysteine residues of the mature peptide. This chemokine, a member of the CC subfamily, is secreted by activated T cells and displays chemotactic activity for monocytes but not for neutrophils. It binds to the chemokine (C-C motif) receptor 8. [provided by RefSeq, Sep 2014] (NCBI Entrez Gene Database, 6346)

Link: https://dgidb.org/results?searchType=drug&searchTerms=CCL1
Set type: drug
Association: protein-drug associations by data aggregation and curation
Measurement: association by data aggregation

Genes (1):
- CCR8 (C-C motif chemokine receptor 8)
